SAT1
Homo sapiens, miEAA, NPInter precursor

microRNAs (3):
hsa-mir-107 hsa-mir-32 hsa-mir-6838
